Organism: Macaca mulatta
Source: Gene Ontology annotations
Aspect: molecular function
Evidence codes: IBA biological aspect of ancestor; IEA electronic annotation

Genes annotated directly (1):
- NSUN2 (NOP2/Sun RNA methyltransferase 2): enables, IBA; IEA

GO term: mRNA (cytidine-5-)-methyltransferase activity
Catalysis of the reaction: a cytidine in mRNA + S-adenosyl-L-methionine = a 5-methylcytidine in mRNA + H+ + S-adenosyl-L-homocysteine.
Identifier: GO:0062152
Synonyms: mRNA (cytosine-5-)-methyltransferase activity
Parent terms: is a mRNA methyltransferase activity
